Phenotype: decreased mitophagy during nitrogen starvation
Species: Schizosaccharomyces pombe
Database: PomBase single-locus phenotype annotations
Description: A cellular process phenotype in which mitophagy, i.e. autophagic degradation of the mitochondria, is decreased when the cell is subject to nitrogen starvation.
Identifier: FYPO:0007596
Synonyms: decreased autophagy of mitochondrion during nitrogen depletion; decreased autophagy of mitochondrion during nitrogen deprivation; decreased autophagy of mitochondrion during nitrogen starvation; reduced autophagy of mitochondrion during nitrogen starvation
Parent terms: is a decreased mitophagy; is a abnormal mitophagy during nitrogen starvation

Genes whose perturbation gives this phenotype (6):
- atg43 (mitophagy receptor Atg43): atg43-deltaC20 (partial_amino_acid_deletion, Not assayed or wild type, Western blot assay) PMID:33138913
- atg8 (autophagy-associated protein Atg8): atg8delta (deletion, microscopy) PMID:37553386
- hva22 (ER membrane organization protein, HVA22/TB2/DP1 family protein): hva22delta (deletion, Western blot assay) PMID:37191320; hva22delta (deletion, microscopy) PMID:37553386
- mim1 (MIM complex subunit Mim1): mim1delta (deletion, Western blot assay) PMID:33138913
- mim2 (protein mim2): mim2delta (deletion, Western blot assay) PMID:33138913
- tom70 (TOM complex subunit Tom70): tom70delta (deletion, Western blot assay) PMID:33138913
